GO term: male gonad development
Species: Sus scrofa
Database: Gene Ontology annotations
Description: The process whose specific outcome is the progression of the male gonad over time, from its formation to the mature structure.
Identifier: GO:0008584
Synonyms: testicular development; testis development
Parent terms: is a gonad development; part of development of primary male sexual characteristics
Child terms with annotated genes: Leydig cell differentiation (1); Sertoli cell differentiation (3); seminiferous tubule development (1)
Aspect: biological process
Evidence codes: IBA biological aspect of ancestor; IEA electronic annotation; ISS sequence or structural similarity

Genes annotated directly (8):
- FSHR (follicle stimulating hormone receptor): involved in, IBA; IEA
- HMGB2 (high mobility group box 2): involved in, ISS
- INHBA (inhibin subunit beta A): involved in, ISS; IEA
- LRP2 (LDL receptor related protein 2): involved in, IEA; ISS
- NR0B1 (nuclear receptor subfamily 0 group B member 1): involved in, IBA; IEA; ISS
- NR5A1 (nuclear receptor subfamily 5 group A member 1): involved in, ISS; IEA
- SOX9 (SRY-box transcription factor 9): involved in, IEA; ISS
- WT1 (WT1 transcription factor): involved in, IEA; ISS

Genes annotated directly: involved in, IEA (17):
GATA3, WNT5A, GATA4, REN, NKX3-1, MAMLD1, SRD5A2, SIX4, FGF9, GJA1, DNAAF11, TFAP2C, ACE, GATA1, WNT2B, KITLG, GATA6

Genes annotated directly: involved in, IBA (24):
A0A287AE08, A0A287AJR1, A0A287BNZ6, A0A4X1THN6, A0A5G2QTR7, A0A5G2RK49, A0A8W4FPD2, ADAM18, ADAM20, ADAM21, ADAM29, ADAM30, ADAM32, ADAM3A, AR, C1H18orf63, F1RJL7, F1S4A3, I3L6Z4, LHCGR, LOC100049687, LOC110256875, LOC110258345, SRD5A1

Further genes annotated to more specific terms (4):
RARA, ING2, AMH, DMRT1
